# UCGGGGA

Organism: Rattus norvegicus
Source: miEAA, miRBase Seed family mature

microRNAs (1):
- rno-miR-542-5p
